Organism: Homo sapiens
Source: MSigDB 2026.2.Hs, GO biological process

Members (7):
AMOT, EDN1, HSP90AA1, MAP3K7, PRKD1, PRR16, SLC26A5

Gene list: GOBP_POSITIVE_REGULATION_OF_CELL_SIZE
positive regulation of cell size
Exact source: GO:0045793
